# ZNF678 (zinc finger protein 678)

Organism: Homo sapiens
Source: ChEA3 tissue library, brain
Content: genes co-expressed with the factor in samples of this tissue

Co-expressed genes (300):
RP11-119F19.4 RP11-758M4.3 CCT8P1 SALL4P1 RP11-428I12.1 GS1-388B5.1 TCF12 OSTCP4 FNDC3B OR5B1P OVCH2 TIA1 OR7E35P HAT1 C12orf71 IFT81 SEPTIN7P4 PHKBP1 TAF2 CFAP206 ARF4P4 TEX35 EIF4EP3 PRKD3 THUMPD1
FZD3 RO60 SMC3 CHD1 RP11-313J2.1 ZNF286A IDH1 PPP6R3 XRCC5 YWHAZP8 DCLRE1C PAPOLG NHSL1 HIF1A WTAP AC108463.2 BARD1 ENAH C6orf62 CDC23 CTC-571O20.1 SP1 IARS1 STMN1 RESF1
ECT2 TMEM33 ANKRD10 HSPE1-MOB4 SUGT1 THOC2 LCORL CNN2P9 CHD9 TMPO AKR1B10P1 CSNK1A1 CEP162 CALM2 HERC4 ZNF638 CICP17 LCOR SLC7A9 DCLRE1CP1 CEP57 DUSP6 EIF4E RP4-800G7.1 RP11-26J3.4
SRSF6 AP002962.1 HTN3 CBX5 RBBP8 MRPL42 DCP2 SF3B1 SRSF3 MAP3K1 VMA21 PRPF40A ZNF644 MMS22L S100PBP MMADHC G2E3 COX15 MEX3C RP11-82O19.2 ZNF43 LARP4 SOX6 LDHAL6CP PGM3
ESCO1 RP11-203I2.2 RARS2 PGAP1 HMGN2P38 SOX4 KNSTRN ORC4 NFIB ITGB8 ZNF561 TECRL TTK PARP15 CRB1 LRP6 FRYL SFT2D2 LCLAT1 RP11-1223D19.2 ADNP MGA PHIP ZBTB10 CSTF1
SNRPGP10 MTPAP FNTA RP5-905H7.10 CYSLTR1 CDK1 TMEM68 TRPV1 MDM4 CBX3P3 SRSF10 SNRPGP3 SYNE2 TMX1 HTN1 SPC25 RAD54B AC012501.3 SEPTIN7 HDAC2 RP11-642E20.5 RP11-39E3.5 RP11-526A4.1 PTPRG MAPK1IP1L
GSG1 ZNF451 ORC3 RIT1 TOP2A ATR RFTN2 NUP107 ZMYM1 ZNF284 SALL3 CAMK2D RP11-509M23.1 GNAI3 TGFBR1 RP11-1267H10.3 TET1 EPPIN GEN1 GDAP2 MCOLN3 N4BP2 RRM1 SLC35F1 OPHN1
NAA15 REV3L AKAP13 PHF6 RP11-234B24.6 PPIP5K2 NUSAP1 GPBP1 RP3-415N12.1 ZNF292 DNTTIP2 SINHCAF TCF4 CENPK FAM114A2 MTAP ZMYM5 TBL1XR1 BIRC6 EIF3E TPH2 KMT2C ZNF235 FANCD2 LDHB
FOXN2 TRIM24 ADH5P3 RFX3 MORC4 HSD17B2 ZNF562 QSER1 TIGD1 TNKS HAO2 RPL36AP33 PUS7L SLC30A7 MIB1 CDCA2 RP4-597N16.1 AEBP2 ARID4A RP11-572P18.1 FRMD8P1 MTF2 ZBED5 NDC80 SP4
COPB1 PATE4 KLHL28 NUF2 HTRA4 REXO1L1P ESCO2 ESD GEMIN2 SET DYNLT1 FNBP1L HSPA8P16 FGD4 ZNF207 FUBP1 TNRC6B KIF23 HMGB1 ZFX REST FUNDC2P4 LARS1 RBL1 AC008565.1
ZNF761 TSC22D2 ASB3 PSMA6 BEND3P3 SCFD1 ARL5B PMPCB PAIP1 CTCFL TMEM182 MORF4L1 ODR4 HNMT RIMKLB PTPRZ1 SMC6 N4BP2L2 PCM1 CTD-2262B20.1 BAZ2B WFDC11 ZC3H11D TLK1 CAPZA1
PTEN UBA6 SLC5A1 ANGPTL1 ASPM CFAP69 PSG10P RND3 BZW1 ZNF564 H2AZ1 EFHC1 CCNB1 LBR SMC4 SLC39A9 NFIA MPPED2 SYT14 ALG1L12P KLF12 LINC02898 SLC25A5P6 CAPZA2 SNX2
